ZNF571 (zinc finger protein 571)
Homo sapiens, ChEA3 tissue library, brain

Content: genes co-expressed with the factor in samples of this tissue

Co-expressed genes (300):
TIGD1, AKR1B15, CFAP69, HTN1, KYNU, XAF1, FAM241A, FRK, ZNF471, ERVW-1, RP11-536C10.3, SPATA6L, KLRD1, ADAM32, ASTN2, GADL1, RPAP2, ACOT11, MIPOL1, NOPCHAP1, TPH2, ABCA9, AL023806.1, FBXO15, ZC3H11D,
MYLK3, TMEM212, RDH16, RP11-749H20.3, POTEC, KCNE4, CCDC125, ARHGAP15, SZT2, C4BPB, SPTLC3, FCRL5, TRAPPC3L, AP002962.1, ACSM2A, REXO1L1P, PARP15, WDPCP, LINC02898, TCAF2, FSIP2, FAM228B, ODF2L, TMEM182, INTU,
CSPG4P12, SHISA9, CYSLTR1, HTRA4, B4GALNT2, RP11-484L7.2, CLN5, TOGARAM2, SFT2D2, ZSCAN30, APOL4, ZNF37A, CFLAR, CCDC122, AC008072.1, EPPIN, ANKRD36BP2, NXNL2, DYNAP, SULT1B1, IGFL4, ANKRD36C, MYOM3, REL, ATXN3,
ATP10B, RP11-153M7.3, KIAA1328, CTD-2554C21.2, HTN3, LCLAT1, RP11-455G16.1, BLOC1S6, CYB5R4, OLA1P3, TMC2, EFCAB3, DELEC1, FMO5, ATP9B, MORC4, CTCFL, SLC22A25, TMEM45A, GALR1, SLFN12L, EFCAB6, ZNF519, CCDC144BP, ALPK1,
NUP155, ABCA6, ADAMTSL3, ZNF670-ZNF695, RASEF, BMS1P1, SOD2, NEDD4, RP1-76C18.1, PUS7L, NIBAN3, ANKRD20A19P, MAB21L3, TBC1D8B, TECRL, ANKLE1, DNM1P51, HELB, TEX35, SHPRH, RGPD5, CAPS2, CCDC144A, LDHAL6CP, HSD17B2,
THUMPD1, TTN, MPV17L, ANKRD36, RP11-307A17.2, LST1, CYP3A5, PPIL4, OPHN1, ABO, SULT1C5P, TPTEP1, ZNF638, ZNF292, TBC1D8, UGGT2, CCDC90B, PCDHA4, RP11-386I23.1, EYS, KPNA5, ASB3, MAGI2, CCDC180, HLA-DQA1,
LHFPL5, DNAJC10, ANKRD36B, PLEKHA5, ORC4, RP1-130L23.1, POU2AF1, PNISR, CPN2, NPIPA7, CCDC169, BAZ2B, TEX9, RP11-216M21.1, OGA, SHC4, RP11-124L9.2, WTIP, KLF8, AC079753.4, GSTO2, CATSPER2, RP11-568K15.1, TAC4, SLC14A2,
ABCC9, DGKA, ACSM2B, CCDC30, AL596220.1, CFAP54, GBP4, CLK1, CHD9, CCDC171, WHAMMP3, FAM153B, NPIPB5, UGT2A1, TBC1D32, SCART1, SLC22A24, DPYSL2, CSNK1A1, PPIP5K2, SUMF1, ADH4, VNN3P, VPS13B, OPRD1,
IMPDH1P11, ANKRD30BL, KIR3DX1, SLC30A2, KANSL1, EIF4E, CRLF3, RP11-520B13.8, PDE6A, AC024560.3, ZNF562, SNX18P3, UGT1A1, PHIP, RP5-1063M23.3, SERPINA10, INSL6, CPLANE1, SUCLG2P4, ZNF271P, REV3L, SMG1, MBD5, CYB5R5, RP11-453N18.1,
USP17L2, INO80C, HNRNPH1, ANKRD20A4P, SREK1, CCDC66, PABPC1P11, ASB4, LCN15, PKD1L2, SKINT1L, OPRM1, PAICSP6, RP11-33B1.1, ANKRD20A3P, ABHD12B, PGBD2, ADGRF1, ZNF382, MCTP2, TFPI, SLC5A1, GLB1L3, TNRC6B, RP5-926E3.1,
RGPD8, CCDC144CP, ARID1B, BDP1, HLA-V, ZNF286A, KIAA2012, NPAP1, TTC34, N4BP2L2, BCLAF3, ZNF37BP, UHRF2P1, WTAP, NFIA, KMT2C, ARL17B, PCMTD1, RP11-10G15.4, KCNK6, RP11-504P24.3, POLR2J3, HYDIN2, GTF2IP7, TPRXL,
ADGRD1, PPP1R12A, DMD, HACE1, UBE3A, C8orf34, USP17L11, RP11-526A4.1, NUDT16L2P, STK3, TMPRSS4, DPY19L2, PIAS1, RPS3AP42, USP17L24, USP17L25, USP17L26, MYORG, BMS1P2, SLC22A8, AHI1, CA5B, AGBL4, WHAMMP2, MTRFR
